Cancer Gene Census, oncogenes
Homo sapiens, COSMIC

Genes (323):
- POLQ: tier 1; oral SCC
- BTK: tier 1; CLL, mantle cell lymphoma, WM
- BIRC6: tier 2; melanoma, gastric adenocarcinoma, lung adenocarcinoma; partners ALK
- TRIM27: tier 1; papillary thyroid; partners RET
- CRTC1: tier 1; salivary gland mucoepidermoid; partners MAML2
- AR: tier 1; prostate
- HIP1: tier 1; CMML, NSCLC; partners PDGFRB, ALK
- NTRK1: tier 1; papillary thyroid, Spitzoid tumour; partners TPM3, TPR, TFG, TP53, LMNA
- BRD3: tier 1; lethal midline carcinoma of young people; partners NUTM1
- ROS1: tier 1; glioblastoma, NSCLC, Spitzoid tumour, cholangiocarcinoma, borderline ovarian; partners GOPC, SDC4, SLC34A2, EZR, LRIG3, HLA-A, MYO5A, PPFIBP1, ERC1, CLIP1, TPM3, ZCCHHC8, KIAA1598, PWWP2A
- TP53: tier 1; breast, colorectal, lung, sarcoma, prostate, adrenocortical, glioma, Spitzoid tumour, multiple other tumour types; Li-Fraumeni syndrome; partners NTRK1
- STAT5B: tier 1; large granular lymphocytic leukaemia, skin basal cell, APL; partners RARA
- GATA3: tier 1; breast
- CCND1: tier 1; CLL, B-ALL, breast; partners IGH, FSTL3
- ACVR1: tier 1; DIPG
- KMT2D: tier 1; medulloblastoma, renal
- CD79A: tier 1; DLBCL, WM
- SRC: tier 1; colorectal cancer, endometrial carcinoma
- IKBKB: tier 1; SMZL
- DAXX: tier 1; pancreatic neuroendocrine tumour, paediatric glioblastoma
- CYSLTR2: tier 2; uveal melanoma
- ABL1: tier 1; CML, ALL, T-ALL; partners BCR, ETV6, NUP214
- TCL1A: tier 1; T-CLL; partners TRA
- HOXD11: tier 1; AML; partners NUP98
- PRKACA: tier 1; fibrolamellar hepatocellular carcinoma, cortisol secreting adrenal adenoma; partners DNAJB1
- USP8: tier 1; corticotroph adenoma
- A1CF: tier 2; melanoma
- REL: tier 1; Hodgkin lymphoma
- DEK (DEK proto-oncogene): tier 1; AML; partners NUP214
- PLCG1: tier 1; angiosarcoma
- RAP1GDS1: tier 1; T-ALL; partners NUP98
- MLLT10: tier 1; AL; partners KMT2A, PICALM, CDK6
- IDH2: tier 1; glioblastoma
- PDGFRA (platelet derived growth factor receptor alpha): tier 1; GIST, idiopathic hypereosinophilic syndrome, paediatric glioblastoma; familial gastrointestinal stromal tumour; partners FIP1L1
- STAT3: tier 1; T-cell large granular lymphocytic leukaemia
- FLI1 (Fli-1 proto-oncogene, ETS transcription factor): tier 1; Ewing sarcoma; partners EWSR1
- CREBBP: tier 1; ALL, AML, DLBCL, B-NHL; partners KMT2A, MORF, KAT6A
- ETV4: tier 1; Ewing sarcoma, prostate carcinoma; partners EWSR1, TMPRSS2, DDX5, KLK2, CANT1
- RARA: tier 1; APL; partners PML, ZBTB16, TRIM24, NUMA1, NPM1
- RUNX1: tier 1; AML, pre B-ALL, T-ALL; partners RPL22, MECOM, CBFA2T3, RUNX1T1, ETV6, AFF3
- HOXA13: tier 1; AML; partners NUP98
- TMSB4X: tier 2; DLBCL
- ACKR3: tier 1; lipoma; partners HMGA2
- NFATC2: tier 1; Ewing sarcoma; partners EWSR1
- PIK3CA: tier 1; colorectal, gastric, glioblastoma, breast
- PBX1 (PBX homeobox 1): tier 1; pre B-ALL, myoepithelioma; partners TCF3, EWSR1
- LYL1: tier 1; T-ALL; partners TRB
- SETBP1: tier 1; aCML, sAML, MDS/MPN-U, CMML, JMML; Schinzel-Giedion syndrome; partners NUP98
- CCND3: tier 1; MM; partners IGH
- MYCN: tier 1; neuroblastoma, Wilms tumour
- CHST11: tier 2; B-CLL
- XPO1: tier 1; CLL
- HGF: tier 1; breast cancer, lung cancer, multiple myeloma; partners CACNA2D1
- SYK: tier 1; MDS, peripheral T-cell lymphoma; partners ETV6, ITK
- ZEB1: tier 2; CCRCC, melanoma
- GNAS: tier 1; pituitary adenoma, pancreatic intraductal papillary mucinous neoplasm, fibrous dysplasia
- USP6: tier 1; aneurysmal bone cyst; partners COL1A1, CDH11, CNBP, OMD, THRAP3
- RUNX1T1: tier 1; AML; partners KMT2A, RUNX1
- QKI (QKI, KH domain containing RNA binding): tier 1; angiocentric glioma, colorectal cancer; partners MYB
- HMGA1: tier 1; microfollicular thyroid adenoma, various benign mesenchymal tumours; partners ?
- NT5C2: tier 1; relapse ALL
- HOXA9: tier 1; AML*; partners NUP98, MSI2
- FOXR1: tier 2; neuroblastoma
- PAX5: tier 1; NHL, ALL, B-ALL; partners IGH, ETV6, PML, FOXP1, ZNF521, ELN
- AKT3: tier 2; GBM
- FOXO3: tier 1; AL; partners KMT2A
- BMPR1A: tier 1; juvenile polyposis
- DGCR8: tier 2; Wilms tumour
- CHD4: tier 1; uterine serous carcinoma
- IKZF3: tier 1; B-ALL, CLL, breast cancer, colorectal cancer; partners NAGLU, VAPB
- KMT2A: tier 1; AML, ALL; partners KMT2A, MLLT1, AFF1, MLLT3, MLLT4, FOXO4, MLLT10, MLLT6, ELL, EPS15, MLLT11, CREBBP, SH3GL1, FNBP1, SEPT5, SEPT9, GPHN, GMPS, ABI1, ARHGEF12, GAS7, FOXO3, AFF3, TET1, SEPT6, LPP, RUNX1T1, ARHGAP26, EP300, PICALM, CLP1, PRRC1, DAB2IP, MAPRE1, KIAA1524, SEPT2, SARNP, ZFYVE19, TOP3A, CASC5, EEFSEC, FRYL, SORBS2, ABI2, LASP1, CASP8AP2, AFF4, NRIP3, NCKIPSD, CBL, ACTN4, PDS5A, CT45A2, MYO1F, KIAA0284, BTBD18
- RRAS2: tier 1; intracranial germ cell tumour
- NFKB2: tier 1; B-NHL; partners IGH
- BCL9L: tier 1; colorectal cancer, endometrial carcinoma, gastric cancer
- PSIP1: tier 1; AML; partners NUP98
- MALT1: tier 1; MALT; partners BIRC3
- BCL3 (BCL3 transcription coactivator): tier 1; CLL; partners IGH
- AFF4: tier 1; ALL; partners KMT2A
- BRD4: tier 1; lethal midline carcinoma of young people; partners NUTM1
- BRAF: tier 1; melanoma, colorectal, papillary thyroid, borderline ovarian, NSCLC, cholangiocarcinoma, pilocytic astrocytoma, Spitzoid tumour, pancreas acinar carcinoma, melanocytic nevus, prostate, gastric; partners AKAP9, KIAA1549, CEP88, LSM14A, SND1, FCHSD1, SLC45A3, FAM131B, RNF130, CLCN6, MKRN1, GNAI1, AGTRAP
- CCND2: tier 1; NHL,CLL; partners IGL
- PIK3R2: tier 2; ovarian carcinoma
- SET: tier 1; T-ALL; partners NUP214
- SF3B1 (splicing factor 3b subunit 1): tier 1; myelodysplastic syndrome
- FGFR3: tier 1; bladder, MM, T-cell lymphoma; partners IGH, ETV6
- WAS: tier 1; Wiskott-Aldrich syndrome
- CDKN1A: tier 2; bladder cancer
- DDR2: tier 1; squamous cell carcinoma, NSCLC
- SRSF2: tier 1; MDS, CLL
- ARAF: tier 2; cholangiocarcinoma, lung adenocarcinoma, Langerhans cell histiocytosis
- BCL6: tier 1; NHL, CLL; partners IG loci, ZNFN1A1, LCP1, PIM1, TFRC, CIITA, NACA, HSPCB, HSP90AA1, HIST1H4I, IL21R,  POU2AF1, RHOH, EIF4A2, SRSF3
- MAP3K1: tier 1; luminal A breast
- RAF1 (Raf-1 proto-oncogene, serine/threonine kinase): tier 1; pilocytic astrocytoma, prostate; partners SRGAP3, ESRP1
- TFEB: tier 1; renal cell carcinoma (childhood epithelioid); partners ALPHA
- KCNJ5: tier 1; adrenal adenoma
- FSTL3 (follistatin like 3): tier 1; B-CLL; partners CCND1
- PTPN11: tier 1; JMML, AML, MDS
- ERBB2: tier 1; breast, ovarian, other tumour types, NSCLC, gastric
- LMO1 (LIM domain only 1): tier 1; T-ALL, neuroblastoma; partners TRD
- CSF1R: tier 2; MDS, CML, AML, hemangioblastoma, CCRCC
- SSX1: tier 1; synovial sarcoma; partners SS18
- SUZ12 (SUZ12 polycomb repressive complex 2 subunit): tier 1; endometrial stromal tumour; partners JAZF1
- CDK6: tier 1; ALL; partners MLLT10
- NFE2L2: tier 1; NSCLC, HNSCC
- SALL4: tier 1; colorectal cancer, breast cancer, prostate cancer, glioblastoma, melanoma
- AKT1: tier 1; breast, colorectal, ovarian, NSCLC
- MITF: tier 1; melanoma
- SIX2: tier 2; Wilms tumour
- CCR7: tier 2; adult T-cell leukaemia/lymphoma
- NSD3: tier 1; AML; partners NUP98
- TET1: tier 1; AML; partners KMT2A
- PDGFRB: tier 1; MPN, AML, CMML, CML; partners ETV6, TRIP11, HIP1, RABEP1, H4, NIN, SPECC1, PDE4DIP
- EPAS1: tier 1; paraganglioma, pheochromocytoma, central nervous system hemangioblastomas
- CDH17: tier 2; melanoma
- HOXC13: tier 1; AML; partners NUP98
- HLF: tier 1; ALL; partners TCF3
- RET: tier 1; medullary thyroid, papillary thyroid, pheochromocytoma, NSCLC, Spitzoid tumour; multiple endocrine neoplasia 2A/2B; partners H4, PRKAR1A, NCOA4, PCM1, GOLGA5, TRIM33, KTN1, TRIM27, HOOK3, KIF5B, CCDC6
- MYOD1: tier 1; embryonal rhabdomyosarcoma
- H3C2: tier 1; glioma
- ERBB4: tier 1; melanoma, gastric, NSCLC
- PIM1: tier 1; NHL; partners BCL6
- RECQL4: tier 1; Rothmund-Thompson syndrome
- RHOA: tier 1; diffuse gastric, T cell lymphomas, paediatric Burkitt lymphoma
- GNA11: tier 1; uveal melanoma, primary central nervous system melanocytic neoplasms
- WT1 (WT1 transcription factor): tier 1; Wilms tumour, desmoplastic small round cell tumour; Denys-Drash syndrome, Frasier syndrome, familial Wilms tumour; partners EWSR1
- FGFR2: tier 1; gastric, NSCLC, endometrial
- KDM5A: tier 1; AML; partners NUP98
- NUP98: tier 1; AML; partners HOXA9, NSD1, WHSC1L1, DDX10, TOP1, HOXD13, PRRX1, HOXA13, HOXD11, HOXA11, RAP1GDS1, HOXC11
- TERT: tier 1; melanoma, glioblastoma, hepatocellular carcinoma, bladder, skin basal cell, skin squamous cell, mesothelioma, medulloblastoma, other tumour types
- IDH1: tier 1; glioblastoma
- FUBP1: tier 1; oligodendroglioma
- FEV: tier 1; Ewing sarcoma; partners EWSR1,  FUS
- FOXP1: tier 1; ALL; partners PAX5
- NOTCH1: tier 1; T-ALL, breast, bladder, skin SCC, lung SCC, head and neck SCC; partners TRB, SEC16A, GABBR2
- FOXO4: tier 1; AL, soft tissue sarcoma; partners KMT2A, CIC
- CD79B: tier 1; DLBCL, WM
- SKI (SKI proto-oncogene): tier 2; melanoma
- POU5F1: tier 1; sarcoma; partners EWSR1
- TNC: tier 2; SCC, melanoma
- MRTFA: tier 1; acute megakaryocytic leukaemia; partners RBM15
- AFF3: tier 1; ALL, T-ALL; partners KMT2A, RUNX1
- IRS4: tier 1; glioma, rhabdomyosarcoma, melanoma, breast cancer, T-ALL; partners TRB
- BCL2L12: tier 2; melanoma, SCC
- MAP2K1: tier 1; NSCLC, melanoma, colorectal
- PTK6: tier 1; renal, gastric, head and neck, ovarian, others
- PREX2: tier 1; melanoma, pancreatic ductal adenocarcinoma
- EWSR1: tier 1; Ewing sarcoma, desmoplastic small round cell tumour , ALL, clear cell sarcoma, sarcoma, myoepithelioma, mesothelioma; partners FLI1, ERG, NR4A3, FEV, ATF1, ETV1, ETV4, WT1, ZNF384, CREB1, POU5F1,  PBX1, NFATC1, NFATC2, DDIT3, PATZ1, SMARCA5, SP3, ZNF444, YY1
- KLF4: tier 1; meningioma
- ESR1: tier 1; breast
- ERG: tier 1; Ewing sarcoma, prostate, AML; partners EWSR1, TMPRSS2, ELF4, FUS, HERPUD1, NDRG1
- CCR4: tier 2; adult T-cell leukaemia/lymphoma
- NKX2-1: tier 1; NSCLC
- CDK4: tier 1; familial malignant melanoma
- MALAT1: tier 2; renal cell carcinoma (childhood epithelioid), lung; partners TFEB
- CIC: tier 1; oligodendroglioma, soft tissue sarcoma; partners DUX4L1, FOXO4
- ATF1: tier 1; malignant melanoma of soft parts, angiomatoid fibrous histiocytoma; partners EWSR1, FUS
- TRRAP: tier 1; melanoma
- P2RY8: tier 1; B-ALL, Down syndrome associated ALL; partners CRLF2
- HIF1A: tier 1; endometrioid carcinoma, glioblastoma, colorectal, renal, lung, pancreatic
- SND1: tier 1; pancreas acinar carcinoma; partners BRAF
- LEF1: tier 1; B-ALL, T-ALL, eyelid sebaceous carcinoma, AML, lymphomas
- MAP2K4: tier 1; pancreatic, breast, colorectal
- PRDM16: tier 1; MDS, AML; partners MECOM
- WWTR1: tier 1; epithelioid haemangioendothelioma; partners CAMTA1
- TAL1: tier 1; lymphoblastic leukaemia/biphasic; partners TRD, STIL
- TAL2: tier 1; T-ALL; partners TRB
- FGFR4 (fibroblast growth factor receptor 4): tier 1; rhabdomyosarcoma
- U2AF1: tier 1; CLL, MDS
- HMGA2: tier 1; lipoma, leiomyoma, pleomorphic salivary gland adenoma; partners LHFP, RAD51B, LPP, COX6C, ACKR3, NFIB, ALDH2, CCNB1IP1, EBF1, WIF1, FHIT
- NCOA2: tier 1; AML, chondrosarcoma, rhabdomyosarcoma; partners KAT6A, HEY1
- PDGFB: tier 1; DFSP; partners COL1A1
- MSI2: tier 1; CML; partners HOXA9
- RAP1B: tier 2; glioma
- FCRL4: tier 1; B-NHL; partners IGH
- KRAS: tier 1; pancreatic, colorectal, lung, thyroid, AML, other tumour types
- H3-3A: tier 1; glioma
- RAC1: tier 1; melanoma, carcinoma
- IRF4 (interferon regulatory factor 4): tier 1; MM; partners IGH
- CD74: tier 1; NSCLC; partners ROS1, NRG1
- GATA2: tier 1; AML (CML blast transformation)
- AKT2 (AKT serine/threonine kinase 2): tier 1; ovarian, pancreatic
- CTNND2 (catenin delta 2): tier 2; prostae adenocarcinoma, GIST
- NTRK2: tier 1; colorectal cancer, ganglioglioma, glioma, HNSCC, lung adenocarcinoma; partners AFAP1, AGBL4, BCR, MUC2, NACC2, PAN3, QK1, SLMAP, SQSTM1, TRIM24, VCL
- BCL11A: tier 1; B-CLL; partners IGH
- STAT6: tier 1; solitary fibrous tumour, meningeal haemangiopericytoma; partners NAB2
- BCL2: tier 1; NHL, CLL; partners IGH
- SOX2: tier 1; NSCLC, oesophageal squamous cell carcinoma
- PAX3 (paired box 3): tier 1; alveolar rhabdomyosarcoma; partners FOXO1, NCOA1, NCOA2
- TNFRSF17: tier 1; intestinal T-cell lymphoma; partners IL2
- GLI1: tier 2; CRC, oesophagus cancer
- NSD2 (nuclear receptor binding SET domain protein 2): tier 1; MM; partners IGH
- NPM1: tier 1; NHL, APL, AML; partners ALK, RARA, MLF1
- ERBB3: tier 1; colon, gastric, head and neck, bladder, skin
- MYB: tier 1; adenoid cystic carcinoma; partners NFIB
- NR4A3: tier 1; extraskeletal myxoid chondrosarcoma; partners EWSR1, TAF15, TCF12, TFG
- ATP1A1 (ATPase Na+/K+ transporting subunit alpha 1): tier 1; adrenal aldosterone producing adenoma
- BCL9: tier 1; B-ALL; partners IGH, IGL
- MAPK1: tier 1; CLL, ovarian mixed germ cell tumour, cervical carcinoma
- ALK: tier 1; ALCL, NSCLC, neuroblastoma, inflammatory myofibroblastic tumour, Spitzoid tumour; familial neuroblastoma; partners NPM1, TPM3, TFG, TPM4, ATIC, CLTC, MSN, RNF213, CARS, EML4, KIF5B, C2orf22, DCTN1, HIP1, TPR, RANBP2, PPFIBP1, SEC31A, STRN, VCL, C2orf44, KLC1
- CTNNB1: tier 1; colorectal, ovarian,  hepatoblastoma, pleomorphic salivary gland adenoma, other tumour types; partners PLAG1
- JUN (Jun proto-oncogene, AP-1 transcription factor subunit): tier 1; sarcoma
- CTNNA2: tier 2; gastric cancer
- KNSTRN: tier 2; SCC
- BIRC3: tier 1; CLL, MALT, MCL, MM; partners MALT1
- RAD21: tier 1; AML, endometrium, colorectal, lung
- PRKAR1A: tier 1; papillary thyroid; Carney complex; partners RET
- SSX4: tier 1; synovial sarcoma; partners SS18
- NUTM1 (NUT midline carcinoma family member 1): tier 1; lethal midline carcinoma; partners BRD3, BRD4
- SRSF3: tier 1; follicular lymphoma; partners BCL6
- EZH2: tier 1; DLBCL
- HNRNPA2B1: tier 1; prostate; partners ETV1
- MAML2: tier 1; salivary gland mucoepidermoid; partners CRTC3, CRTC1
- ABL2: tier 1; AML; partners ETV6
- MACC1: tier 2; liver, CRC
- FOXO1: tier 1; alveolar rhabdomyosarcoma; partners PAX3, PAX7
- TBX3: tier 1; breast, large intestine, skin
- MECOM: tier 1; AML, CML, MDS; partners RUNX1, ETV6, PRDM16, RPN1
- SIX1: tier 1; Wilms tumour
- CACNA1D: tier 1; adrenal aldosterone producing adenoma
- CRLF2: tier 1; B-ALL, Downs associated ALL; partners P2RY8, IGH
- KDR: tier 1; NSCLC, angiosarcoma
- PIK3CB: tier 1; SCC, NSCLC
- LCK: tier 1; T-ALL; partners TRB
- CARD11: tier 1; DLBCL
- KIT: tier 1; GIST, AML, TGCT, mastocytosis, mucosal melanoma; familial gastrointestinal stromal tumour
- STIL: tier 1; T-ALL; partners TAL1
- LMO2: tier 1; T-ALL; partners TRD
- SSX2: tier 1; synovial sarcoma; partners SS18
- MAF: tier 1; MM; partners IGH
- MDM4: tier 1; glioblastoma, bladder, retinoblastoma
- MAP3K13: tier 1; breast
- FLT3: tier 1; AML, ALL
- YAP1: tier 1; cervical carcinoma, glioblastoma, meningioma; partners MAML2
- TLX1: tier 1; T-ALL; partners TRB, TRD
- APOBEC3B: tier 1
- CD28: tier 2; T-cell lymphoma
- PDCD1LG2: tier 1; PMBL, Hodgkin lymphoma; partners CIITA
- NOTCH2: tier 1; marginal zone lymphoma, DLBCL, bladder
- CUX1: tier 1; endometrial, melanoma, colorectal, AML, MDS, other tumour types; partners CLDN7
- FGFR1: tier 1; MPN, NHL, salivary adenoma; partners BCR, FOP, ZMYM2, CNTRL, PLAG1
- AFDN: tier 1; AL; partners KMT2A
- TCF3 (transcription factor 3): tier 1; pre B-ALL; partners PBX1, HLF, TFPT
- TP63: tier 1; HNSCC, DLBCL; partners TBL1XR1
- UBR5: tier 1; mantle cell lymphoma, gastric, colorectal
- LPP: tier 1; lipoma, leukaemia; partners HMGA2, KMT2A, C12orf9
- HOXC11: tier 1; AML; partners NUP98
- MTCP1: tier 1; T cell prolymphocytic leukaemia; partners TRA
- ARNT: tier 1; AML; partners ETV6
- GATA1: tier 1; megakaryoblastic leukaemia of Downs syndrome
- H3-3B: tier 1; chondroblastoma
- ZNF521: tier 1; ALL; partners PAX5
- MUC4: tier 2; HNSCC
- EGFR: tier 1; glioma, NSCLC; familial lung cancer
- PABPC1: tier 2; HNSCC, biliary tract carcinoma
- DDIT3: tier 1; liposarcoma; partners FUS, EWSR1
- FLT4: tier 1; soft tissue sarcoma
- KDM6A: tier 1; renal cell carcinoma, bladder carcinoma, oesophageal SCC, MM, medulloblastoma, T-ALL, other tumour types
- TFE3: tier 1; papillary renal, alveolar soft part sarcoma, renal; partners SFPQ, ASPSCR1, PRCC, NONO, CLTC
- FCGR2B: tier 1; ALL; partners ?
- DDX6: tier 1; B-NHL; partners IGH
- CREB3L2: tier 1; fibromyxoid sarcoma; partners FUS
- FOXL2: tier 1; granulosa-cell tumour of the ovary
- MAP2K2: tier 1; NSCLC, melanoma
- SH3GL1: tier 1; AL; partners KMT2A
- ARHGAP5: tier 2; colon cancer, glioma
- MPL: tier 1; MPN; familial essential thrombocythemia
- CREB1: tier 1; clear cell sarcoma, angiomatoid fibrous histiocytoma; partners EWSR1
- ELF4 (E74 like ETS transcription factor 4): tier 1; AML; partners ERG
- DDB2: tier 1; xeroderma pigmentosum (E)
- IL7R: tier 1; ALL, ETP ALL
- GRM3: tier 2; melanoma, oral SCC
- CALR: tier 1; MPN, MDS
- KAT7: tier 2; CCRCC
- MN1: tier 1; AML, MDS; partners ETV6
- TAF15: tier 1; extraskeletal myxoid chondrosarcoma, ALL; partners NR4A3, CHN1, ZNF384
- JAK2: tier 1; ALL, AML, MPN,  CML; partners ETV6, PCM1, BCR
- PLAG1: tier 1; salivary adenoma, lipoblastoma; partners TCEA1, LIFR, CTNNB1, CHCHD7, COL1A2, HAS2
- MAFB: tier 1; MM; partners IGH
- NRAS: tier 1; melanoma, MM, AML, thyroid
- HEY1: tier 1; mesenchymal chondrosarcoma; partners NCOA2
- KAT6A: tier 1; AML; partners CREBBP, NCOA2, EP300
- GPC3: tier 1; Simpson-Golabi-Behmel syndrome
- MUC16: tier 2; HNSCC, melanoma
- CXCR4: tier 1; WM
- JAK3 (Janus kinase 3): tier 1; acute megakaryocytic leukaemia, ETP ALL
- HRAS: tier 1; infrequent sarcomas, rare other tumour types; Costello syndrome
- TEC: tier 2; myxoid chondrosarcoma
- BCL11B: tier 1; T-ALL; partners TLX3
- MYD88: tier 1; ABC-DLBCL
- MDM2: tier 1; sarcoma, glioma, colorectal, other tumour types
- MYC: tier 1; Burkitt lymphoma, amplified in other cancers, B-CLL; partners IGK, BCL5, BCL7A , BTG1, TRA, IGH
- SETDB1: tier 2; malignant mesothelioma
- CCNE1: tier 1; serous ovarian
- ELK4: tier 1; prostate; partners SLC45A3
- TBL1XR1: tier 1; splenic marginal zone lymphoma, primary central nervous system lymphoma, colorectal carcinoma, gallbladder carcinoma
- DDX5: tier 1; prostate; partners ETV4
- MET: tier 1; papillary renal, head-neck squamous cell; familial papillary renal cancer
- SMO (smoothened, frizzled class receptor): tier 1; skin basal cell
- TCF7L2: tier 1; colorectal; partners VTI1A
- JAK1: tier 1; ALL
- RSPO3: tier 1; colorectal; partners PTPRK
- NTRK3: tier 1; congenital fibrosarcoma, secretory breast; partners ETV6
- MYCL: tier 1; small cell lung carcinoma
- CSF3R: tier 1; aCML, CNL,  leukaemia lymphoma and MDS associated with severe congenital neutropenia, CMML, de novo AML, MDS
- CBL: tier 1; AML, JMML, MDS; partners KMT2A
- HOXA11 (homeobox A11): tier 1; CML; partners NUP98
- TLX3: tier 1; T-ALL; partners BCL11B
- TRIM24: tier 1; APL; partners RARA
- HOXD13: tier 1; AML*; partners NUP98
- ETV5: tier 1; prostate; partners TMPRSS2, SCL45A3
- GNAQ: tier 1; uveal melanoma, primary central nervous system melanocytic neoplasms
- IL6ST: tier 1; hepatocellular carcinoma
- SOS1: tier 1; lung adenocarcinoma, follicular thyroid adenoma; partners ALK
- PPM1D: tier 1; glioma, ovarian cancer, breast cancer
- BCORL1: tier 1; AML, HNSCC
- ETV1: tier 1; Ewing sarcoma, prostate; partners EWSR1, TMPRSS2, SLC45A3, HMGN2P46, HNRNPA2B1. ACSL3
- SGK1: tier 2; Nodular lymphocyte predominant Hodgkin lymphoma
- MTOR: tier 1; endometrial carcinoma, head and neck, clear cell renal cell carcinoma, anaplastic thyroid cancer, urothelial cell carcinoma, central nervous system tumours, testicular germ cell tumours and other tumour types
- POU2AF1: tier 1; NHL; partners BCL6
- LYN: tier 2; DLBCL, B-ALL, MPN; partners ETV6, GATAD2A, NCOR1
- FOXA1: tier 1; breast, prostate
- FES: tier 1; HNSCC, ovarian carcinoma
- OLIG2: tier 1; T-ALL; partners TRA
